# Glc3Man9GlcNAc2 oligosaccharide glucosidase activity

Organism: Mus musculus
Source: Gene Ontology annotations
Aspect: molecular function
Evidence codes: IBA biological aspect of ancestor; IEA electronic annotation; ISO sequence orthology; ISS sequence or structural similarity

Catalysis of the exohydrolysis of the non-reducing terminal glucose residue in the mannosyl-oligosaccharide Glc(3)Man(9)GlcNAc(2).

Genes annotated directly (1):
- Mogs (mannosyl-oligosaccharide glucosidase): enables, IEA; ISS; IBA; ISO

Identifier: GO:0004573
Synonyms: mannosyl-oligosaccharide glucosidase (processing A-glucosidase I) activity; trimming glucosidase I
Parent terms: is a alpha-glucosidase activity
